# Fetal Development-L1-ENS Neurons

Organism: Homo sapiens
Source: Enrichr library Azimuth 2023
Set type: marker genes of a cell type
Resource: https://azimuth.hubmapconsortium.org/

Genes (9):
CNGB1 ELAVL4 EML5 FAM163A MIR137HG NOS1 PHOX2B PRPH RP11-348J24.2
